CASP14
Homo sapiens, Harmonizome dataset Pathway Commons Protein-Protein Interactions

caspase 14, apoptosis-related cysteine peptidase. This gene encodes a member of the cysteine-aspartic acid protease (caspase) family. Sequential activation of caspases plays a central role in the execution-phase of cell apoptosis. Caspases exist as inactive proenzymes which undergo proteolytic processing at conserved aspartic residues to produce two subunits, large and small, that dimerize to form the active enzyme. This caspase has been shown to be processed and activated by caspase 8 and caspase 10 in vitro, and by anti-Fas agonist antibody or TNF-related apoptosis inducing ligand in vivo. The expression and processing of this caspase may be involved in keratinocyte terminal differentiation, which is important for the formation of the skin barrier. [provided by RefSeq, Jul 2008] (NCBI Entrez Gene Database, 23581)

Link: http://www.ncbi.nlm.nih.gov/gene/23581
Set type: interacting protein
Association: protein-protein associations from low-throughput or high-throughput protein-protein interaction data
Measurement: association by data aggregation

Genes (48):
- ACTB (actin beta)
- ARG1 (arginase 1)
- AZGP1 (alpha-2-glycoprotein 1, zinc-binding)
- BLMH (bleomycin hydrolase)
- CAPN1 (calpain 1)
- CASP1 (caspase 1)
- CASP10 (caspase 10)
- CASP2 (caspase 2)
- CASP4 (caspase 4)
- CASP8 (caspase 8)
- CAT (catalase)
- CBR1 (carbonyl reductase 1)
- CFTR (CF transmembrane conductance regulator)
- CPNE7 (copine 7)
- CSTA (cystatin A)
- CUL2 (cullin 2)
- DSG1 (desmoglein 1)
- FLNC (filamin C)
- FN1 (fibronectin 1)
- HCFC1 (host cell factor C1)
- KRT10 (keratin 10)
- KRT77 (keratin 77)
- KRT9 (keratin 9)
- METTL23 (methyltransferase 23, arginine)
- MSH2 (mutS homolog 2)
- NSF (N-ethylmaleimide sensitive factor, vesicle fusing ATPase)
- OTUB1 (OTU deubiquitinase, ubiquitin aldehyde binding 1)
- PPP2R1B (protein phosphatase 2 scaffold subunit Abeta)
- PRKAA1 (protein kinase AMP-activated catalytic subunit alpha 1)
- PRKAA2 (protein kinase AMP-activated catalytic subunit alpha 2)
- PRKAB1 (protein kinase AMP-activated non-catalytic subunit beta 1)
- PRKAB2 (protein kinase AMP-activated non-catalytic subunit beta 2)
- PRKAG1 (protein kinase AMP-activated non-catalytic subunit gamma 1)
- PRKAG2 (protein kinase AMP-activated non-catalytic subunit gamma 2)
- PRKN (parkin RBR E3 ubiquitin protein ligase)
- PSMA6 (proteasome 20S subunit alpha 6)
- RAD50 (RAD50 double strand break repair protein)
- RPL26 (ribosomal protein L26)
- STAMBP (STAM binding protein)
- TCF3 (transcription factor 3)
- TGM3 (transglutaminase 3)
- UBC (ubiquitin C)
- UBE2D2 (ubiquitin conjugating enzyme E2 D2)
- UBE2N (ubiquitin conjugating enzyme E2 N)
- UCHL5 (ubiquitin C-terminal hydrolase L5)
- USP53 (ubiquitin specific peptidase 53)
- VIM (vimentin)
- YAE1 (YAE1 maturation factor of ABCE1)
